Gene set: Red and sore lips
Species: Homo sapiens
Database: Enrichr library DisGeNET
Set type: genes associated with a disease
Resource: https://www.disgenet.org

Genes (9):
SLC39A4, IL17F, COL7A1, IL17RA, CLEC7A, SLC46A1, IL17RC, FERMT1, TRAF3IP2
